Organism: Caenorhabditis elegans
Source: WormBase phenotype annotations

Genes whose perturbation gives this phenotype (3):
- sca-1 (Calcium-transporting ATPase): (RNAi) WBPaper00028479
- stim-1 (Stromal interaction molecule 1): (RNAi) WBPaper00028479
- K11D9.5 (ncRNA): (RNAi) WBPaper00028479

Phenotype: endoplasmic reticulum metabolism variant
Variations in the chemical reactions and pathways of the endoplasmic reticulum compared to control.
Identifier: WBPhenotype:0001352
Parent terms: is a organelle metabolism variant
